Structure: spicule protractor muscle
Species: Caenorhabditis elegans
Database: Alliance of Genome Resources curated wild-type expression
Identifier: WBbt:0005826
Parent terms: is a spicule muscle

Genes expressed here (24):
- ace-1 (Acetylcholinesterase 1): (Nematoda Life Stage, in situ reporter) PMID:10438595
- acr-16 (Acetylcholine receptor subunit alpha-type acr-16): (Nematoda Life Stage, in situ reporter) PMID:21423722
- egl-2 (Potassium voltage-gated channel protein eag): (Nematoda Life Stage, expression assay) PMID:32240955
- egl-5 (Homeobox protein egl-5): (Nematoda Life Stage, immunohistochemistry) PMID:10049576
- egl-8 (1-phosphatidylinositol 4,5-bisphosphate phosphodiesterase;1-phosphatidylinositol 4,5-bisphosphate phosphodiesterase beta egl-8;Phosphoinositide phospholipase C): (Nematoda Life Stage, in situ reporter) PMID:15958491
- etr-1 (RRM domain-containing protein): (Nematoda Life Stage, in situ reporter) PMID:10556089
- F25H8.16 (ncRNA): (Nematoda Life Stage, in situ reporter) PMID:29481869
- flp-13 (SPSAVPLIRF-amide): (Nematoda Life Stage, in situ reporter) PMID:15236235
- gar-3 (Muscarinic acetylcholine receptor gar-3): (Nematoda Life Stage, in situ reporter) PMID:17287516
- gsa-1 (Guanine nucleotide-binding protein G(s) subunit alpha): (Nematoda Life Stage, in situ reporter) PMID:9272860
- itr-1 (Inositol 1,4,5-trisphosphate receptor itr-1): (Nematoda Life Stage, in situ reporter) PMID:15958491
- lev-11 (Levamisole resistant protein 11;Tropomyosin;Tropomyosin isoforms a/b/d/f;Tropomyosin isoforms c/e): (Nematoda Life Stage, in situ reporter) PMID:7666414
- plc-3 (1-phosphatidylinositol 4,5-bisphosphate phosphodiesterase gamma plc-3): (Nematoda Life Stage, in situ reporter) PMID:18604269
- plx-1 (Sema domain-containing protein): (Nematoda Life Stage, in situ reporter) PMID:15073148
- smp-1 (Sema domain-containing protein;Semaphorin-1A): (Nematoda Life Stage, in situ reporter) PMID:11959817
- tni-3 (Troponin I 3): (Nematoda Life Stage, RNA in situ) PMID:14747334
- unc-103 (Cyclic nucleotide-binding domain-containing protein;Potassium voltage-gated channel unc-103): (Nematoda Life Stage, in situ reporter) PMID:16399684
- unc-29 (Acetylcholine receptor subunit beta-type unc-29): (Nematoda Life Stage, in situ reporter) PMID:21423722
- unc-38 (Acetylcholine receptor subunit alpha-type unc-38): (Nematoda Life Stage, in situ reporter) PMID:17287516; (Nematoda Life Stage, in situ reporter) PMID:21423722
- unc-43 (Calcium/calmodulin-dependent protein kinase II association-domain domain-containing protein;Calcium/calmodulin-dependent protein kinase type II): (Nematoda Life Stage, in situ reporter) PMID:17941711
- unc-45 (UNC-45/Cro1/She4 central domain-containing protein): (Nematoda Life Stage, in situ reporter) PMID:10648570
- unc-55 (Nuclear hormone receptor unc-55): (Nematoda Life Stage, in situ reporter) PMID:18652814
- unc-63 (Acetylcholine receptor subunit alpha-type unc-63): (Nematoda Life Stage, in situ reporter) PMID:21423722
- Y39B6A.9 (Glycine-rich cell wall structural protein 1.8-like): (Nematoda Life Stage, in situ reporter) PMID:15987632
